microRNA set: 3'-UTR-mediated mRNA destabilization (GO:0061158)
Species: Homo sapiens
Database: miEAA, GO Annotations indirect mature

microRNAs (563):
hsa-miR-6798-5p, hsa-miR-575, hsa-miR-26a-5p, hsa-miR-6732-5p, hsa-miR-18a-5p, hsa-miR-4684-5p, hsa-miR-3689a-3p, hsa-miR-3915, hsa-miR-4778-3p, hsa-miR-374b-5p, hsa-miR-1224-5p, hsa-miR-5683, hsa-miR-6794-5p, hsa-miR-6812-3p, hsa-miR-4731-5p, hsa-miR-1253, hsa-miR-4473, hsa-miR-4753-5p, hsa-miR-4739, hsa-miR-1295b-3p, hsa-miR-548ae-3p, hsa-miR-3681-3p, hsa-miR-377-5p, hsa-miR-4716-3p, hsa-miR-335-3p,
hsa-miR-320a-3p, hsa-miR-30c-5p, hsa-miR-449b-5p, hsa-miR-1291, hsa-miR-3169, hsa-miR-4295, hsa-miR-495-5p, hsa-miR-3142, hsa-miR-5586-3p, hsa-miR-3194-5p, hsa-miR-548ae-5p, hsa-miR-149-5p, hsa-miR-6803-5p, hsa-miR-548w, hsa-miR-548h-3p, hsa-miR-30a-3p, hsa-miR-548z, hsa-miR-4472, hsa-miR-181a-5p, hsa-miR-656-3p, hsa-miR-3910, hsa-miR-7113-3p, hsa-miR-7160-3p, hsa-miR-142-3p, hsa-miR-3614-3p,
hsa-miR-1277-5p, hsa-miR-100-3p, hsa-miR-6721-5p, hsa-miR-3123, hsa-miR-6874-3p, hsa-miR-4759, hsa-miR-874-5p, hsa-miR-516a-3p, hsa-miR-1908-5p, hsa-miR-15a-5p, hsa-miR-4493, hsa-miR-8054, hsa-miR-6780a-5p, hsa-miR-125b-5p, hsa-miR-569, hsa-miR-4671-3p, hsa-miR-4689, hsa-miR-1237-5p, hsa-miR-30c-1-3p, hsa-miR-17-5p, hsa-miR-7155-5p, hsa-miR-6787-5p, hsa-miR-548j-3p, hsa-miR-5008-5p, hsa-miR-181c-5p,
hsa-miR-329-5p, hsa-miR-93-3p, hsa-miR-663a, hsa-miR-421, hsa-miR-27a-3p, hsa-miR-218-5p, hsa-miR-4298, hsa-miR-6828-3p, hsa-miR-33a-3p, hsa-miR-374a-5p, hsa-miR-548a-3p, hsa-miR-3922-5p, hsa-miR-3182, hsa-miR-4510, hsa-miR-6791-3p, hsa-miR-5582-3p, hsa-miR-144-3p, hsa-miR-5197-3p, hsa-miR-4781-5p, hsa-miR-548aq-5p, hsa-miR-208a-5p, hsa-miR-940, hsa-miR-346, hsa-miR-1271-5p, hsa-miR-6737-5p,
hsa-miR-3666, hsa-miR-376a-5p, hsa-miR-5680, hsa-miR-15b-5p, hsa-miR-4698, hsa-miR-4753-3p, hsa-miR-548ay-5p, hsa-miR-5010-5p, hsa-miR-625-5p, hsa-miR-148b-5p, hsa-miR-101-3p, hsa-miR-4504, hsa-miR-3978, hsa-miR-185-5p, hsa-miR-548aj-3p, hsa-miR-3944-5p, hsa-miR-4691-5p, hsa-miR-9500, hsa-miR-6838-3p, hsa-miR-550b-3p, hsa-miR-335-5p, hsa-miR-6881-3p, hsa-miR-4782-5p, hsa-miR-6878-5p, hsa-miR-4745-5p,
hsa-miR-548av-3p, hsa-miR-3529-3p, hsa-miR-548au-5p, hsa-let-7d-5p, hsa-miR-3614-5p, hsa-miR-3976, hsa-miR-1538, hsa-miR-590-3p, hsa-miR-559, hsa-miR-423-5p, hsa-miR-4505, hsa-miR-6836-3p, hsa-miR-32-5p, hsa-miR-4635, hsa-miR-182-5p, hsa-miR-4328, hsa-miR-548e-3p, hsa-miR-195-5p, hsa-miR-548au-3p, hsa-miR-7111-3p, hsa-miR-1298-3p, hsa-miR-6835-5p, hsa-miR-186-5p, hsa-miR-3168, hsa-miR-586,
hsa-miR-4725-3p, hsa-miR-3150b-3p, hsa-miR-8085, hsa-miR-181d-5p, hsa-miR-6756-3p, hsa-miR-520d-5p, hsa-miR-8485, hsa-miR-6832-3p, hsa-miR-6504-3p, hsa-miR-6842-5p, hsa-miR-744-5p, hsa-miR-3175, hsa-miR-6839-5p, hsa-miR-1251-3p, hsa-miR-3148, hsa-miR-6855-5p, hsa-miR-5692b, hsa-miR-6499-3p, hsa-miR-548av-5p, hsa-miR-548a-5p, hsa-miR-6793-3p, hsa-miR-6792-5p, hsa-miR-6731-5p, hsa-miR-449a, hsa-miR-518b,
hsa-miR-342-3p, hsa-miR-1243, hsa-miR-375-3p, hsa-miR-4769-3p, hsa-miR-1233-5p, hsa-miR-219a-2-3p, hsa-miR-5589-3p, hsa-let-7e-5p, hsa-miR-196a-5p, hsa-miR-4709-3p, hsa-miR-6804-5p, hsa-miR-524-5p, hsa-miR-671-5p, hsa-miR-518a-3p, hsa-miR-4495, hsa-miR-4292, hsa-miR-6778-5p, hsa-miR-128-3p, hsa-miR-6873-3p, hsa-miR-6766-5p, hsa-miR-6851-5p, hsa-miR-3667-3p, hsa-miR-877-5p, hsa-miR-922, hsa-miR-4728-5p,
hsa-miR-25-3p, hsa-miR-6833-3p, hsa-miR-6885-5p, hsa-miR-655-5p, hsa-miR-6785-5p, hsa-miR-518c-3p, hsa-miR-3908, hsa-miR-5700, hsa-miR-130a-3p, hsa-miR-363-3p, hsa-miR-6846-5p, hsa-miR-548ah-3p, hsa-miR-1229-3p, hsa-miR-302f, hsa-miR-4297, hsa-miR-548am-3p, hsa-miR-3646, hsa-miR-3662, hsa-miR-27b-3p, hsa-miR-637, hsa-miR-92b-3p, hsa-miR-3613-3p, hsa-miR-6819-5p, hsa-miR-30d-3p, hsa-miR-452-3p,
hsa-miR-4778-5p, hsa-miR-6771-3p, hsa-miR-6809-3p, hsa-miR-6779-5p, hsa-miR-2110, hsa-miR-4775, hsa-miR-1302, hsa-miR-6851-3p, hsa-miR-2278, hsa-miR-3674, hsa-miR-1275, hsa-miR-454-3p, hsa-miR-7162-5p, hsa-miR-6829-3p, hsa-miR-4452, hsa-miR-4282, hsa-miR-7110-5p, hsa-miR-6852-5p, hsa-miR-6838-5p, hsa-miR-4770, hsa-miR-4311, hsa-miR-7109-5p, hsa-miR-548f-3p, hsa-miR-1343-3p, hsa-miR-30c-2-3p,
hsa-miR-6507-5p, hsa-miR-6880-5p, hsa-miR-5581-5p, hsa-miR-6088, hsa-miR-5698, hsa-miR-548aq-3p, hsa-miR-30e-5p, hsa-miR-548ap-5p, hsa-miR-4676-5p, hsa-miR-548n, hsa-miR-21-5p, hsa-miR-3170, hsa-miR-192-5p, hsa-miR-3141, hsa-miR-4668-5p, hsa-miR-6867-5p, hsa-miR-3140-3p, hsa-miR-1910-3p, hsa-miR-4773, hsa-miR-6791-5p, hsa-miR-548k, hsa-miR-1252-5p, hsa-miR-498-5p, hsa-miR-6788-5p, hsa-miR-29a-3p,
hsa-miR-3935, hsa-miR-558, hsa-miR-96-5p, hsa-miR-1321, hsa-miR-6742-3p, hsa-miR-30a-5p, hsa-miR-5093, hsa-miR-5196-5p, hsa-miR-516b-3p, hsa-miR-3924, hsa-miR-7153-3p, hsa-miR-103a-3p, hsa-miR-4665-5p, hsa-miR-4742-3p, hsa-miR-548y, hsa-miR-424-5p, hsa-miR-942-3p, hsa-miR-548c-5p, hsa-miR-615-3p, hsa-miR-3191-3p, hsa-miR-6133, hsa-miR-6124, hsa-miR-3157-5p, hsa-miR-4677-3p, hsa-miR-5689,
hsa-miR-4286, hsa-miR-4317, hsa-miR-4278, hsa-miR-7111-5p, hsa-miR-4653-3p, hsa-miR-377-3p, hsa-miR-34c-5p, hsa-miR-548h-5p, hsa-miR-6077, hsa-miR-670-3p, hsa-miR-3689b-3p, hsa-miR-1226-5p, hsa-miR-6793-5p, hsa-miR-4700-5p, hsa-let-7b-5p, hsa-miR-548ac, hsa-miR-6083, hsa-miR-9-5p, hsa-miR-382-5p, hsa-miR-193b-5p, hsa-miR-5587-5p, hsa-miR-5011-5p, hsa-miR-202-3p, hsa-miR-4721, hsa-miR-23b-3p,
hsa-miR-301a-3p, hsa-miR-7112-5p, hsa-miR-663b, hsa-miR-7852-3p, hsa-miR-1260b, hsa-miR-4306, hsa-miR-4525, hsa-miR-6805-5p, hsa-miR-5580-3p, hsa-miR-4447, hsa-miR-4693-3p, hsa-miR-4720-3p, hsa-miR-7846-3p, hsa-miR-8061, hsa-miR-8089, hsa-miR-511-3p, hsa-miR-7106-5p, hsa-miR-548e-5p, hsa-miR-6799-5p, hsa-miR-583, hsa-miR-92a-3p, hsa-miR-4644, hsa-miR-4481, hsa-miR-6775-3p, hsa-miR-921,
hsa-miR-1273h-5p, hsa-miR-3616-3p, hsa-miR-4271, hsa-miR-889-3p, hsa-miR-548x-3p, hsa-miR-548as-5p, hsa-miR-1301-3p, hsa-miR-378j, hsa-miR-4458, hsa-miR-183-5p, hsa-miR-4667-5p, hsa-miR-6129, hsa-miR-92a-2-5p, hsa-miR-128-2-5p, hsa-miR-203a-3p, hsa-miR-4768-5p, hsa-miR-6073, hsa-miR-1207-5p, hsa-miR-1245b-5p, hsa-miR-6887-5p, hsa-miR-3606-3p, hsa-miR-4500, hsa-miR-548i, hsa-miR-581, hsa-miR-1256,
hsa-miR-4723-5p, hsa-miR-1299, hsa-miR-367-3p, hsa-miR-181b-5p, hsa-miR-3174, hsa-miR-548g-3p, hsa-miR-6815-5p, hsa-miR-128-1-5p, hsa-miR-103a-2-5p, hsa-miR-3185, hsa-miR-3160-3p, hsa-miR-548am-5p, hsa-miR-1249-5p, hsa-let-7g-5p, hsa-miR-3927-3p, hsa-miR-1247-3p, hsa-miR-548d-3p, hsa-miR-605-3p, hsa-miR-6760-5p, hsa-miR-1238-3p, hsa-miR-3675-3p, hsa-miR-6756-5p, hsa-miR-4422, hsa-let-7c-5p, hsa-miR-6778-3p,
hsa-miR-3156-5p, hsa-miR-6817-5p, hsa-miR-328-5p, hsa-miR-6883-5p, hsa-miR-497-5p, hsa-miR-6868-3p, hsa-miR-6797-5p, hsa-miR-548ab, hsa-miR-34a-5p, hsa-miR-483-3p, hsa-miR-4756-5p, hsa-miR-6831-5p, hsa-miR-877-3p, hsa-miR-34c-3p, hsa-miR-3615, hsa-miR-3689d, hsa-miR-548az-3p, hsa-miR-6818-5p, hsa-miR-506-3p, hsa-miR-516b-5p, hsa-miR-6752-3p, hsa-miR-4708-5p, hsa-miR-4503, hsa-miR-1245b-3p, hsa-miR-6877-5p,
hsa-miR-548ak, hsa-miR-6780a-3p, hsa-miR-6792-3p, hsa-miR-6127, hsa-miR-4487, hsa-miR-16-5p, hsa-miR-4325, hsa-miR-1305, hsa-miR-6881-5p, hsa-miR-4761-3p, hsa-miR-548at-5p, hsa-miR-4747-5p, hsa-miR-5047, hsa-miR-6134, hsa-miR-624-3p, hsa-miR-8083, hsa-miR-548o-5p, hsa-miR-4468, hsa-miR-3919, hsa-miR-124-3p, hsa-miR-548ar-5p, hsa-miR-6780b-5p, hsa-miR-1180-3p, hsa-miR-6817-3p, hsa-miR-6754-5p,
hsa-miR-8070, hsa-miR-6126, hsa-miR-4784, hsa-miR-4717-3p, hsa-miR-6089, hsa-miR-133a-3p, hsa-miR-7847-3p, hsa-miR-328-3p, hsa-miR-627-3p, hsa-miR-383-5p, hsa-miR-190a-3p, hsa-miR-651-3p, hsa-miR-423-3p, hsa-miR-4763-3p, hsa-miR-93-5p, hsa-miR-582-5p, hsa-miR-6858-3p, hsa-miR-6086, hsa-miR-6130, hsa-miR-301b-3p, hsa-miR-149-3p, hsa-miR-7156-3p, hsa-miR-939-3p, hsa-miR-107, hsa-miR-4441,
hsa-miR-6837-5p, hsa-miR-3977, hsa-miR-5579-5p, hsa-miR-126-5p, hsa-miR-518f-3p, hsa-miR-208b-5p, hsa-miR-130b-3p, hsa-miR-216a-3p, hsa-miR-548b-5p, hsa-miR-143-3p, hsa-miR-6888-5p, hsa-let-7i-5p, hsa-miR-513a-3p, hsa-miR-6812-5p, hsa-miR-548c-3p, hsa-miR-4745-3p, hsa-miR-205-5p, hsa-miR-155-5p, hsa-miR-6865-5p, hsa-miR-2355-5p, hsa-miR-3074-5p, hsa-miR-3686, hsa-miR-30d-5p, hsa-miR-6734-3p, hsa-miR-5692c,
hsa-miR-6752-5p, hsa-miR-6751-5p, hsa-miR-3648, hsa-miR-133b, hsa-miR-4270, hsa-miR-219b-3p, hsa-miR-6795-5p, hsa-miR-6853-3p, hsa-miR-92b-5p, hsa-miR-17-3p, hsa-miR-6783-3p, hsa-miR-4795-3p, hsa-miR-4685-5p, hsa-miR-5681a, hsa-miR-221-3p, hsa-let-7f-5p, hsa-miR-183-3p, hsa-miR-513a-5p, hsa-miR-513c-3p, hsa-miR-5190, hsa-miR-3689c, hsa-miR-548bb-5p, hsa-let-7a-5p, hsa-miR-7113-5p, hsa-miR-4704-3p,
hsa-miR-7110-3p, hsa-miR-6511a-5p, hsa-miR-6848-5p, hsa-miR-1276, hsa-miR-4679, hsa-miR-548ar-3p, hsa-miR-24-3p, hsa-miR-6858-5p, hsa-miR-4760-5p, hsa-miR-3117-3p, hsa-miR-548d-5p, hsa-miR-5572, hsa-miR-548bb-3p, hsa-miR-145-3p, hsa-miR-410-3p, hsa-miR-6749-3p, hsa-miR-518d-3p, hsa-miR-5787, hsa-miR-548an, hsa-miR-548ad-5p, hsa-miR-593-5p, hsa-miR-6870-5p, hsa-miR-6071, hsa-miR-30b-3p, hsa-miR-1-3p,
hsa-miR-4524a-3p, hsa-miR-2115-3p, hsa-miR-30b-5p, hsa-miR-98-5p, hsa-miR-3611, hsa-miR-5706, hsa-miR-30e-3p, hsa-miR-548j-5p, hsa-miR-3192-5p, hsa-miR-148a-5p, hsa-miR-369-3p, hsa-miR-3152-5p, hsa-miR-3714
